gamma-tubulin ring complex
Homo sapiens, Gene Ontology annotations

A complex of gamma tubulin and associated proteins thought to be formed by multimerization of gamma-tubulin small complexes. An example of this structure is found in Schizosaccharomyces pombe.

Identifier: GO:0000931
Synonyms: gamma-TuRC
Parent terms: is a gamma-tubulin complex
Aspect: cellular component
Evidence codes: IBA biological aspect of ancestor; IDA direct assay; IEA electronic annotation; ISS sequence or structural similarity; NAS non-traceable author statement

Genes annotated directly (11):
- NME7 (NME/NM23 family member 7): part of, IDA PMID:24807905
- MZT1 (mitotic spindle organizing protein 1): part of, IDA PMID:20360068; IEA; IBA
- TUBGCP5 (tubulin gamma complex component 5): part of, IDA PMID:11694571
- CDK5RAP2 (CDK5 regulatory subunit associated protein 2): colocalizes with, IDA PMID:29162697
- MZT2B (mitotic spindle organizing protein 2B): part of, IDA PMID:20360068
- MZT2A (mitotic spindle organizing protein 2A): part of, ISS
- TUBG1 (tubulin gamma 1): part of, IBA
- TUBGCP4 (tubulin gamma complex component 4): part of, NAS PMID:10562286
- BRCA1 (BRCA1 DNA repair associated): part of, NAS PMID:12214252
- TUBG2 (tubulin gamma 2): part of, IBA
- TUBGCP6 (tubulin gamma complex component 6): part of, IDA PMID:11694571
